Organism: Homo sapiens
Source: DisGeNET, all sources
Class: Finding

Score 0.1 to 0.3 (7):
- SARDH (sarcosine dehydrogenase)
- PEX6 (peroxisomal biogenesis factor 6)
- TECTA (tectorin alpha)
- TK2 (thymidine kinase 2)
- SETBP1 (SET binding protein 1)
- PRMT7 (protein arginine methyltransferase 7)
- NDE1 (nudE neurodevelopment protein 1)

Disease: Infantile sensorineural hearing impairment
UMLS: C4021535
